Organism: Mus musculus
Source: DIANA-TarBase v9

Targets supported by HITS-CLIP (22):
Dkk3 Hspg2 Jcad Lamc2 Ube4b Itgav Gata3 Ado Rars1 Gigyf2 Hnrnpk Map3k1 Hk1 Iffo2 Morf4l2 Sult4a1 Gvin1 Cdc50a Rapgef6 Plk3 Inhba Vmp1

microRNA: mmu-miR-135a-2-3p
